GO term: histone H3K14ac reader activity
Species: Mus musculus
Database: Gene Ontology annotations
Description: A histone reader that recognizes a histone H3 acetylated at lysine 14.
Identifier: GO:0140015
Parent terms: is a histone H3 reader activity
Aspect: molecular function
Evidence codes: IEA electronic annotation; ISO sequence orthology; ISS sequence or structural similarity

Genes annotated directly (4):
- Brd7 (bromodomain containing 7): enables, ISS; IEA; ISO
- Dpf2 (double PHD fingers 2): enables, IEA; ISO
- Zmynd8 (zinc finger, MYND-type containing 8): enables, ISO
- Setdb1 (SET domain, bifurcated 1): enables, ISS; ISO
